microRNA set: regulation of cell growth
Species: Homo sapiens
Database: miEAA, miRPathDB GO Biological process mature

microRNAs (42):
- hsa-miR-1-3p
- hsa-miR-125a-5p
- hsa-miR-125b-1-3p
- hsa-miR-125b-5p
- hsa-miR-126-3p
- hsa-miR-130a-3p
- hsa-miR-133a-3p
- hsa-miR-133b
- hsa-miR-145-5p
- hsa-miR-146a-5p
- hsa-miR-16-5p
- hsa-miR-199a-3p
- hsa-miR-199a-5p
- hsa-miR-199b-5p
- hsa-miR-19a-3p
- hsa-miR-200a-3p
- hsa-miR-200b-3p
- hsa-miR-200c-3p
- hsa-miR-205-5p
- hsa-miR-206
- hsa-miR-21-5p
- hsa-miR-218-5p
- hsa-miR-22-3p
- hsa-miR-224-5p
- hsa-miR-27a-3p
- hsa-miR-27a-5p
- hsa-miR-29a-3p
- hsa-miR-34a-5p
- hsa-miR-34c-5p
- hsa-miR-422a
- hsa-miR-448
- hsa-miR-449a
- hsa-miR-451a
- hsa-miR-505-5p
- hsa-miR-518c-3p
- hsa-miR-541-5p
- hsa-miR-574-3p
- hsa-miR-625-3p
- hsa-miR-663a
- hsa-miR-708-5p
- hsa-miR-744-5p
- hsa-miR-96-5p
